Organism: Arabidopsis thaliana
Source: AGRIS AtRegNet (part 2 of 5)

DAP-seq targets, PMID 27203113, continued:
AT1G77855, AT1G77885, AT1G77890, AT1G77910, AT1G77930, AT1G77932, AT1G77940, AT1G77992, AT1G78010, AT1G78060, AT1G78095, AT1G78110, AT1G78140, AT1G78170, AT1G78180, AT1G78200, AT1G78250, AT1G78265, AT1G78450, AT1G78480, AT1G78500, AT1G78520, AT1G78810, AT1G78820, AT1G78850,
AT1G78865, AT1G78880, AT1G78882, AT1G78890, AT1G78940, AT1G79030, AT1G79070, AT1G79100, AT1G79120, AT1G79130, AT1G79240, AT1G79420, AT1G79470, AT1G79480, AT1G79510, AT1G79520, AT1G79570, AT1G79630, AT1G79640, AT1G79720, AT1G79740, AT1G79970, AT1G80000, AT1G80020, AT1G80030,
AT1G80060, AT1G80120, AT1G80133, AT1G80200, AT1G80220, AT1G80360, AT1G80440, AT1G80450, AT1G80510, AT1G80520, AT1G80540, AT1G80620, AT1G80640, AT1G80690, AT1G80745, AT1G80750, AT1G80810, AT1G80831, AT1G80870, AT1G80940, AT2G01023, AT2G01060, AT2G01080, AT2G01130, AT2G01210,
AT2G01275, AT2G01372, AT2G01410, AT2G01460, AT2G01560, AT2G01680, AT2G01700, AT2G01710, AT2G01780, AT2G01800, AT2G01810, AT2G01818, AT2G01820, AT2G01900, AT2G01913, AT2G01970, AT2G01990, AT2G02050, AT2G02060, AT2G02103, AT2G02110, AT2G02190, AT2G02205, AT2G02210, AT2G02410,
AT2G02430, AT2G02490, AT2G02498, AT2G02520, AT2G02630, AT2G02640, AT2G02650, AT2G02700, AT2G02720, AT2G02795, AT2G02830, AT2G02870, AT2G02880, AT2G02910, AT2G03000, AT2G03010, AT2G03110, AT2G03180, AT2G03240, AT2G03250, AT2G03291, AT2G03300, AT2G03360, AT2G03420, AT2G03470,
AT2G03490, AT2G03500, AT2G03560, AT2G03570, AT2G03580, AT2G03610, AT2G03630, AT2G03640, AT2G03650, AT2G03700, AT2G03740, AT2G03750, AT2G03770, AT2G03790, AT2G03810, AT2G03822, AT2G03930, AT2G03931, AT2G03932, AT2G03933, AT2G03934, AT2G03935, AT2G03936, AT2G03937, AT2G03955,
AT2G03990, AT2G04031, AT2G04036, AT2G04037, AT2G04045, AT2G04047, AT2G04050, AT2G04060, AT2G04070, AT2G04090, AT2G04100, AT2G04115, AT2G04210, AT2G04220, AT2G04230, AT2G04260, AT2G04280, AT2G04290, AT2G04305, AT2G04340, AT2G04360, AT2G04460, AT2G04480, AT2G04500, AT2G04510,
AT2G04540, AT2G04580, AT2G04650, AT2G04675, AT2G04690, AT2G04700, AT2G04710, AT2G04730, AT2G04750, AT2G04770, AT2G04795, AT2G04800, AT2G04820, AT2G04865, AT2G04870, AT2G04925, AT2G05025, AT2G05050, AT2G05110, AT2G05150, AT2G05200, AT2G05230, AT2G05240, AT2G05250, AT2G05260,
AT2G05270, AT2G05294, AT2G05300, AT2G05320, AT2G05330, AT2G05340, AT2G05360, AT2G05420, AT2G05441, AT2G05500, AT2G05530, AT2G05540, AT2G05560, AT2G05570, AT2G05580, AT2G05590, AT2G05600, AT2G05632, AT2G05645, AT2G05647, AT2G05715, AT2G05750, AT2G05760, AT2G05780, AT2G05786,
AT2G05810, AT2G05812, AT2G05820, AT2G05830, AT2G05845, AT2G05910, AT2G05914, AT2G05920, AT2G05935, AT2G05950, AT2G05970, AT2G05980, AT2G05985, AT2G06020, AT2G06090, AT2G06170, AT2G06235, AT2G06280, AT2G06390, AT2G06400, AT2G06410, AT2G06500, AT2G06560, AT2G06562, AT2G06660,
AT2G06750, AT2G06760, AT2G06770, AT2G06822, AT2G06830, AT2G06845, AT2G06880, AT2G06922, AT2G06930, AT2G06973, AT2G06985, AT2G07042, AT2G07070, AT2G07090, AT2G07150, AT2G07160, AT2G07170, AT2G07180, AT2G07190, AT2G07210, AT2G07240, AT2G07270, AT2G07310, AT2G07420, AT2G07470,
AT2G07510, AT2G07520, AT2G07521, AT2G07550, AT2G07580, AT2G07600, AT2G07687, AT2G07716, AT2G07790, AT2G07791, AT2G07811, AT2G08986, AT2G09820, AT2G09890, AT2G09900, AT2G09960, AT2G10020, AT2G10120, AT2G10160, AT2G10253, AT2G10260, AT2G10265, AT2G10300, AT2G10405, AT2G10420,
AT2G10430, AT2G10537, AT2G10550, AT2G10555, AT2G10590, AT2G10608, AT2G10730, AT2G10735, AT2G10802, AT2G10830, AT2G10850, AT2G10940, AT2G10960, AT2G10965, AT2G10970, AT2G10975, AT2G10980, AT2G10990, AT2G11005, AT2G11010, AT2G11020, AT2G11030, AT2G11040, AT2G11135, AT2G11150,
AT2G11165, AT2G11200, AT2G11220, AT2G11240, AT2G11320, AT2G11330, AT2G11345, AT2G11350, AT2G11410, AT2G11462, AT2G11522, AT2G11530, AT2G11600, AT2G11820, AT2G11870, AT2G11880, AT2G12320, AT2G12325, AT2G12330, AT2G12340, AT2G12385, AT2G12390, AT2G12407, AT2G12410, AT2G12450,
AT2G12500, AT2G12510, AT2G12557, AT2G12640, AT2G12646, AT2G12650, AT2G12760, AT2G12770, AT2G12780, AT2G12900, AT2G12910, AT2G13110, AT2G13115, AT2G13116, AT2G13146, AT2G13150, AT2G13170, AT2G13280, AT2G13295, AT2G13300, AT2G13350, AT2G13363, AT2G13380, AT2G13410, AT2G13450,
AT2G13460, AT2G13463, AT2G13469, AT2G13520, AT2G13542, AT2G13547, AT2G13580, AT2G13590, AT2G13706, AT2G13710, AT2G13720, AT2G13760, AT2G13830, AT2G13840, AT2G13851, AT2G13900, AT2G13975, AT2G13990, AT2G14045, AT2G14060, AT2G14070, AT2G14110, AT2G14160, AT2G14180, AT2G14190,
AT2G14200, AT2G14206, AT2G14270, AT2G14280, AT2G14290, AT2G14370, AT2G14420, AT2G14440, AT2G14450, AT2G14500, AT2G14510, AT2G14600, AT2G14605, AT2G14630, AT2G14660, AT2G14690, AT2G14692, AT2G14700, AT2G14730, AT2G14790, AT2G14793, AT2G14810, AT2G14830, AT2G14840, AT2G14843,
AT2G14860, AT2G14880, AT2G14900, AT2G14910, AT2G14950, AT2G15010, AT2G15017, AT2G15020, AT2G15025, AT2G15100, AT2G15128, AT2G15150, AT2G15160, AT2G15170, AT2G15240, AT2G15250, AT2G15270, AT2G15318, AT2G15320, AT2G15325, AT2G15360, AT2G15440, AT2G15500, AT2G15580, AT2G15590,
AT2G15710, AT2G15720, AT2G15730, AT2G15740, AT2G15750, AT2G15800, AT2G15830, AT2G15840, AT2G15950, AT2G16005, AT2G16019, AT2G16050, AT2G16180, AT2G16190, AT2G16200, AT2G16220, AT2G16225, AT2G16240, AT2G16250, AT2G16270, AT2G16290, AT2G16300, AT2G16380, AT2G16385, AT2G16405,
AT2G16420, AT2G16450, AT2G16460, AT2G16490, AT2G16530, AT2G16535, AT2G16560, AT2G16575, AT2G16580, AT2G16592, AT2G16620, AT2G16670, AT2G16690, AT2G16710, AT2G16730, AT2G16750, AT2G16760, AT2G16860, AT2G16881, AT2G16895, AT2G16900, AT2G16905, AT2G16940, AT2G16960, AT2G16980,
AT2G16990, AT2G17036, AT2G17050, AT2G17055, AT2G17060, AT2G17080, AT2G17110, AT2G17115, AT2G17140, AT2G17150, AT2G17295, AT2G17305, AT2G17320, AT2G17442, AT2G17460, AT2G17525, AT2G17540, AT2G17723, AT2G17740, AT2G17760, AT2G17860, AT2G17880, AT2G17920, AT2G17930, AT2G17960,
AT2G17970, AT2G17990, AT2G18010, AT2G18070, AT2G18090, AT2G18140, AT2G18150, AT2G18162, AT2G18180, AT2G18193, AT2G18196, AT2G18220, AT2G18323, AT2G18360, AT2G18410, AT2G18420, AT2G18480, AT2G18530, AT2G18540, AT2G18570, AT2G18580, AT2G18590, AT2G18600, AT2G18630, AT2G18750,
AT2G18770, AT2G18780, AT2G18860, AT2G18876, AT2G18890, AT2G18910, AT2G18938, AT2G18969, AT2G19010, AT2G19050, AT2G19060, AT2G19090, AT2G19100, AT2G19120, AT2G19130, AT2G19150, AT2G19160, AT2G19180, AT2G19200, AT2G19210, AT2G19220, AT2G19240, AT2G19290, AT2G19310, AT2G19340,
AT2G19360, AT2G19385, AT2G19410, AT2G19420, AT2G19440, AT2G19460, AT2G19530, AT2G19540, AT2G19572, AT2G19582, AT2G19650, AT2G19700, AT2G19780, AT2G19790, AT2G19796, AT2G19802, AT2G19803, AT2G19806, AT2G19825, AT2G19850, AT2G19930, AT2G19940, AT2G19970, AT2G20030, AT2G20060,
AT2G20100, AT2G20142, AT2G20170, AT2G20280, AT2G20320, AT2G20330, AT2G20350, AT2G20463, AT2G20597, AT2G20613, AT2G20620, AT2G20625, AT2G20650, AT2G20723, AT2G20724, AT2G20835, AT2G20940, AT2G21020, AT2G21045, AT2G21100, AT2G21130, AT2G21188, AT2G21190, AT2G21195, AT2G21210,
AT2G21230, AT2G21300, AT2G21310, AT2G21340, AT2G21420, AT2G21480, AT2G21510, AT2G21640, AT2G21680, AT2G21690, AT2G21720, AT2G21780, AT2G21905, AT2G21920, AT2G22050, AT2G22080, AT2G22160, AT2G22180, AT2G22200, AT2G22210, AT2G22270, AT2G22280, AT2G22345, AT2G22420, AT2G22426,
AT2G22460, AT2G22482, AT2G22520, AT2G22600, AT2G22620, AT2G22650, AT2G22690, AT2G22730, AT2G22750, AT2G22760, AT2G22790, AT2G22795, AT2G22805, AT2G22807, AT2G22930, AT2G22941, AT2G23060, AT2G23067, AT2G23070, AT2G23142, AT2G23160, AT2G23171, AT2G23300, AT2G23321, AT2G23360,
AT2G23440, AT2G23450, AT2G23520, AT2G23530, AT2G23672, AT2G23680, AT2G23690, AT2G23700, AT2G23710, AT2G23720, AT2G23755, AT2G23780, AT2G23790, AT2G23860, AT2G23870, AT2G23950, AT2G23960, AT2G23985, AT2G24020, AT2G24030, AT2G24040, AT2G24060, AT2G24140, AT2G24205, AT2G24230,
AT2G24240, AT2G24250, AT2G24255, AT2G24280, AT2G24285, AT2G24330, AT2G24360, AT2G24420, AT2G24440, AT2G24513, AT2G24530, AT2G24560, AT2G24615, AT2G24617, AT2G24625, AT2G24696, AT2G24700, AT2G24735, AT2G24755, AT2G24761, AT2G24800, AT2G24810, AT2G24880, AT2G24950, AT2G24960,
AT2G24990, AT2G25070, AT2G25100, AT2G25120, AT2G25190, AT2G25220, AT2G25305, AT2G25310, AT2G25312, AT2G25320, AT2G25460, AT2G25480, AT2G25530, AT2G25590, AT2G25650, AT2G25670, AT2G25690, AT2G25730, AT2G25735, AT2G25760, AT2G25770, AT2G25780, AT2G25790, AT2G25910, AT2G25920,
AT2G25950, AT2G25970, AT2G25975, AT2G26030, AT2G26050, AT2G26110, AT2G26120, AT2G26190, AT2G26210, AT2G26230, AT2G26267, AT2G26270, AT2G26340, AT2G26380, AT2G26390, AT2G26440, AT2G26450, AT2G26470, AT2G26500, AT2G26511, AT2G26520, AT2G26692, AT2G26695, AT2G26730, AT2G26780,
AT2G26790, AT2G26810, AT2G26860, AT2G26882, AT2G26940, AT2G27080, AT2G27090, AT2G27130, AT2G27140, AT2G27160, AT2G27228, AT2G27229, AT2G27240, AT2G27270, AT2G27280, AT2G27310, AT2G27315, AT2G27320, AT2G27330, AT2G27340, AT2G27385, AT2G27402, AT2G27420, AT2G27460, AT2G27480,
AT2G27500, AT2G27505, AT2G27560, AT2G27570, AT2G27590, AT2G27610, AT2G27650, AT2G27680, AT2G27710, AT2G27730, AT2G27770, AT2G27775, AT2G27850, AT2G27870, AT2G27935, AT2G27940, AT2G27950, AT2G27980, AT2G28010, AT2G28080, AT2G28085, AT2G28120, AT2G28130, AT2G28140, AT2G28150,
AT2G28310, AT2G28315, AT2G28320, AT2G28330, AT2G28360, AT2G28390, AT2G28401, AT2G28410, AT2G28440, AT2G28460, AT2G28480, AT2G28490, AT2G28507, AT2G28510, AT2G28540, AT2G28570, AT2G28580, AT2G28590, AT2G28600, AT2G28605, AT2G28625, AT2G28660, AT2G28690, AT2G28710, AT2G28720,
AT2G28750, AT2G28770, AT2G28780, AT2G28790, AT2G28810, AT2G28870, AT2G28970, AT2G29010, AT2G29020, AT2G29065, AT2G29300, AT2G29320, AT2G29510, AT2G29660, AT2G29770, AT2G29810, AT2G29860, AT2G29920, AT2G29970, AT2G29995, AT2G30020, AT2G30050, AT2G30060, AT2G30090, AT2G30115,
AT2G30160, AT2G30220, AT2G30320, AT2G30362, AT2G30380, AT2G30450, AT2G30460, AT2G30480, AT2G30540, AT2G30620, AT2G30650, AT2G30660, AT2G30670, AT2G30690, AT2G30695, AT2G30700, AT2G30710, AT2G30740, AT2G30830, AT2G30890, AT2G30933, AT2G30940, AT2G30942, AT2G30960, AT2G31018,
AT2G31050, AT2G31080, AT2G31110, AT2G31140, AT2G31141, AT2G31210, AT2G31215, AT2G31220, AT2G31271, AT2G31290, AT2G31335, AT2G31345, AT2G31390, AT2G31490, AT2G31520, AT2G31540, AT2G31620, AT2G31625, AT2G31700, AT2G31800, AT2G31810, AT2G31820, AT2G31850, AT2G31930, AT2G31940,
AT2G31981, AT2G31990, AT2G32000, AT2G32020, AT2G32110, AT2G32150, AT2G32190, AT2G32210, AT2G32240, AT2G32275, AT2G32280, AT2G32295, AT2G32310, AT2G32320, AT2G32360, AT2G32415, AT2G32450, AT2G32487, AT2G32520, AT2G32645, AT2G32710, AT2G32785, AT2G32788, AT2G32795, AT2G32820,
AT2G32850, AT2G32870, AT2G32880, AT2G32885, AT2G32905, AT2G32970, AT2G33010, AT2G33160, AT2G33170, AT2G33200, AT2G33255, AT2G33320, AT2G33350, AT2G33360, AT2G33400, AT2G33435, AT2G33490, AT2G33509, AT2G33510, AT2G33520, AT2G33620, AT2G33707, AT2G33830, AT2G34000, AT2G34020,
AT2G34080, AT2G34110, AT2G34123, AT2G34140, AT2G34150, AT2G34186, AT2G34190, AT2G34200, AT2G34238, AT2G34290, AT2G34330, AT2G34340, AT2G34350, AT2G34355, AT2G34360, AT2G34510, AT2G34530, AT2G34585, AT2G34590, AT2G34620, AT2G34655, AT2G34670, AT2G34730, AT2G34740, AT2G34800,
AT2G34810, AT2G34835, AT2G34890, AT2G34950, AT2G35070, AT2G35155, AT2G35170, AT2G35250, AT2G35260, AT2G35280, AT2G35290, AT2G35345, AT2G35360, AT2G35570, AT2G35580, AT2G35590, AT2G35612, AT2G35613, AT2G35637, AT2G35680, AT2G35730, AT2G35738, AT2G35810, AT2G35820, AT2G35859,
AT2G35880, AT2G35920, AT2G35970, AT2G36090, AT2G36110, AT2G36180, AT2G36200, AT2G36220, AT2G36290, AT2G36320, AT2G36350, AT2G36355, AT2G36402, AT2G36410, AT2G36440, AT2G36485, AT2G36500, AT2G36520, AT2G36550, AT2G36570, AT2G36600, AT2G36630, AT2G36650, AT2G36670, AT2G36690,
AT2G36695, AT2G36700, AT2G36710, AT2G36724, AT2G36730, AT2G36835, AT2G36881, AT2G36916, AT2G36950, AT2G36970, AT2G37035, AT2G37050, AT2G37070, AT2G37100, AT2G37130, AT2G37160, AT2G37195, AT2G37200, AT2G37220, AT2G37290, AT2G37362, AT2G37370, AT2G37420, AT2G37435, AT2G37440,
AT2G37470, AT2G37478, AT2G37480, AT2G37520, AT2G37540, AT2G37600, AT2G37750, AT2G37870, AT2G37880, AT2G37900, AT2G37910, AT2G37950, AT2G37980, AT2G38070, AT2G38090, AT2G38150, AT2G38180, AT2G38240, AT2G38250, AT2G38255, AT2G38260, AT2G38300, AT2G38304, AT2G38350, AT2G38370,
AT2G38410, AT2G38480, AT2G38510, AT2G38590, AT2G38610, AT2G38630, AT2G38680, AT2G38710, AT2G38800, AT2G38830, AT2G38840, AT2G38920, AT2G38970, AT2G38995, AT2G39000, AT2G39130, AT2G39170, AT2G39210, AT2G39300, AT2G39320, AT2G39360, AT2G39420, AT2G39445, AT2G39500, AT2G39540,
AT2G39560, AT2G39630, AT2G39710, AT2G39782, AT2G39795, AT2G39805, AT2G39851, AT2G39860, AT2G39865, AT2G39870, AT2G39950, AT2G39960, AT2G39980, AT2G40004, AT2G40008, AT2G40020, AT2G40050, AT2G40070, AT2G40081, AT2G40110, AT2G40116, AT2G40120, AT2G40130, AT2G40230, AT2G40233,
AT2G40240, AT2G40270, AT2G40290, AT2G40310, AT2G40360, AT2G40390, AT2G40400, AT2G40420, AT2G40430, AT2G40480, AT2G40500, AT2G40520, AT2G40530, AT2G40620, AT2G40630, AT2G40640, AT2G40660, AT2G40710, AT2G40720, AT2G40765, AT2G40770, AT2G40815, AT2G40820, AT2G40910, AT2G40980,
AT2G40990, AT2G40995, AT2G41020, AT2G41050, AT2G41130, AT2G41170, AT2G41231, AT2G41233, AT2G41250, AT2G41330, AT2G41380, AT2G41440, AT2G41445, AT2G41450, AT2G41451, AT2G41480, AT2G41550, AT2G41590, AT2G41600, AT2G41620, AT2G41705, AT2G41710, AT2G41745, AT2G41790, AT2G41800,
AT2G41810, AT2G41820, AT2G41830, AT2G41835, AT2G41890, AT2G41905, AT2G41910, AT2G41930, AT2G41960, AT2G41980, AT2G42005, AT2G42030, AT2G42040, AT2G42100, AT2G42140, AT2G42170, AT2G42300, AT2G42310, AT2G42320, AT2G42330, AT2G42360, AT2G42450, AT2G42460, AT2G42470, AT2G42480,
AT2G42550, AT2G42640, AT2G42835, AT2G42910, AT2G42930, AT2G42970, AT2G42990, AT2G43090, AT2G43120, AT2G43140, AT2G43141, AT2G43150, AT2G43160, AT2G43320, AT2G43340, AT2G43420, AT2G43440, AT2G43445, AT2G43500, AT2G43530, AT2G43610, AT2G43740, AT2G43795, AT2G43850, AT2G43871,
AT2G43880, AT2G43890, AT2G43945, AT2G44000, AT2G44070, AT2G44090, AT2G44120, AT2G44130, AT2G44210, AT2G44280, AT2G44290, AT2G44304, AT2G44360, AT2G44430, AT2G44581, AT2G44600, AT2G44660, AT2G44670, AT2G44760, AT2G44798, AT2G44800, AT2G44820, AT2G44830, AT2G44850, AT2G44920,
AT2G44930, AT2G44940, AT2G45126, AT2G45220, AT2G45300, AT2G45340, AT2G45360, AT2G45434, AT2G45460, AT2G45540, AT2G45590, AT2G45630, AT2G45670, AT2G45720, AT2G45810, AT2G45820, AT2G46100, AT2G46200, AT2G46250, AT2G46308, AT2G46375, AT2G46380, AT2G46455, AT2G46535, AT2G46550,
AT2G46580, AT2G46600, AT2G46630, AT2G46640, AT2G46662, AT2G46670, AT2G46690, AT2G46780, AT2G46787, AT2G46890, AT2G46900, AT2G46930, AT2G46940, AT2G47020, AT2G47120, AT2G47150, AT2G47250, AT2G47380, AT2G47390, AT2G47440, AT2G47500, AT2G47560, AT2G47570, AT2G47740, AT2G47780,
AT2G47820, AT2G47870, AT2G47890, AT2G47960, AT2G48020, AT2G48030, AT2G48060, AT2G48080, AT2G48090, AT2G48160, AT3G01175, AT3G01270, AT3G01300, AT3G01310, AT3G01325, AT3G01350, AT3G01380, AT3G01430, AT3G01472, AT3G01660, AT3G01690, AT3G01710, AT3G01750, AT3G01790, AT3G01810,
AT3G01860, AT3G01930, AT3G01961, AT3G02010, AT3G02060, AT3G02070, AT3G02080, AT3G02120, AT3G02220, AT3G02242, AT3G02250, AT3G02290, AT3G02370, AT3G02390, AT3G02490, AT3G02500, AT3G02555, AT3G02590, AT3G02610, AT3G02620, AT3G02630, AT3G02640, AT3G02690, AT3G02700, AT3G02740,
AT3G02760, AT3G02770, AT3G02820, AT3G02880, AT3G02890, AT3G02910, AT3G03020, AT3G03150, AT3G03240, AT3G03270, AT3G03280, AT3G03290, AT3G03341, AT3G03370, AT3G03440, AT3G03460, AT3G03510, AT3G03550, AT3G03560, AT3G03620, AT3G03670, AT3G03680, AT3G03700, AT3G03726, AT3G03770,
AT3G03790, AT3G03826, AT3G03852, AT3G03855, AT3G03880, AT3G03930, AT3G03940, AT3G03970, AT3G04000, AT3G04010, AT3G04020, AT3G04040, AT3G04050, AT3G04250, AT3G04300, AT3G04410, AT3G04470, AT3G04490, AT3G04500, AT3G04550, AT3G04590, AT3G04600, AT3G04721, AT3G04840, AT3G04850,
AT3G04855, AT3G04860, AT3G04903, AT3G04920, AT3G04960, AT3G04970, AT3G04990, AT3G05050, AT3G05152, AT3G05155, AT3G05160, AT3G05165, AT3G05193, AT3G05220, AT3G05230, AT3G05320, AT3G05327, AT3G05340, AT3G05470, AT3G05540, AT3G05570, AT3G05600, AT3G05602, AT3G05620, AT3G05675,
AT3G05725, AT3G05727, AT3G05741, AT3G05858, AT3G05910, AT3G05936, AT3G05937, AT3G05940, AT3G05975, AT3G05980, AT3G06019, AT3G06035, AT3G06070, AT3G06090, AT3G06125, AT3G06130, AT3G06145, AT3G06150, AT3G06160, AT3G06180, AT3G06270, AT3G06310, AT3G06330, AT3G06340, AT3G06390,
AT3G06410, AT3G06435, AT3G06450, AT3G06480, AT3G06530, AT3G06590, AT3G06640, AT3G06665, AT3G06750, AT3G06770, AT3G06778, AT3G06830, AT3G06840, AT3G06890, AT3G06920, AT3G06962, AT3G06995, AT3G07010, AT3G07090, AT3G07120, AT3G07150, AT3G07180, AT3G07190, AT3G07210, AT3G07260,
AT3G07270, AT3G07274, AT3G07280, AT3G07290, AT3G07300, AT3G07310, AT3G07320, AT3G07340, AT3G07380, AT3G07500, AT3G07510, AT3G07540, AT3G07568, AT3G07690, AT3G07700, AT3G07720, AT3G07760, AT3G07810, AT3G07820, AT3G07840, AT3G07870, AT3G07890, AT3G07920, AT3G07950, AT3G08030,
AT3G08490, AT3G08570, AT3G08600, AT3G08610, AT3G08620, AT3G08660, AT3G08670, AT3G08762, AT3G08820, AT3G09010, AT3G09032, AT3G09040, AT3G09080, AT3G09120, AT3G09140, AT3G09160, AT3G09162, AT3G09360, AT3G09375, AT3G09380, AT3G09405, AT3G09440, AT3G09505, AT3G09540, AT3G09830,
AT3G09850, AT3G09975, AT3G09980, AT3G10015, AT3G10040, AT3G10116, AT3G10130, AT3G10180, AT3G10190, AT3G10260, AT3G10330, AT3G10350, AT3G10460, AT3G10470, AT3G10526, AT3G10585, AT3G10610, AT3G10750, AT3G10760, AT3G10790, AT3G10880, AT3G10915, AT3G10930, AT3G10950, AT3G10970,
AT3G10986, AT3G11000, AT3G11120, AT3G11180, AT3G11210, AT3G11230, AT3G11250, AT3G11280, AT3G11310, AT3G11380, AT3G11385, AT3G11390, AT3G11402, AT3G11405, AT3G11420, AT3G11450, AT3G11490, AT3G11500, AT3G11560, AT3G11580, AT3G11590, AT3G11600, AT3G11680, AT3G11690, AT3G11760,
AT3G11773, AT3G11850, AT3G11860, AT3G11880, AT3G11930, AT3G11960, AT3G11964, AT3G12020, AT3G12040, AT3G12130, AT3G12180, AT3G12190, AT3G12320, AT3G12345, AT3G12545, AT3G12730, AT3G12835, AT3G12840, AT3G12880, AT3G12900, AT3G12910, AT3G12915, AT3G12950, AT3G12981, AT3G13000,
AT3G13010, AT3G13030, AT3G13062, AT3G13140, AT3G13190, AT3G13225, AT3G13250, AT3G13275, AT3G13310, AT3G13433, AT3G13480, AT3G13500, AT3G13510, AT3G13560, AT3G13594, AT3G13610, AT3G13630, AT3G13650, AT3G13660, AT3G13662, AT3G13670, AT3G13680, AT3G13740, AT3G13770, AT3G13800,
AT3G13820, AT3G13830, AT3G13898, AT3G13910, AT3G13980, AT3G13990, AT3G14100, AT3G14120, AT3G14170, AT3G14172, AT3G14185, AT3G14190, AT3G14200, AT3G14205, AT3G14240, AT3G14260, AT3G14280, AT3G14360, AT3G14395, AT3G14410, AT3G14430, AT3G14480, AT3G14517, AT3G14595, AT3G14780,
AT3G14820, AT3G14830, AT3G14840, AT3G14860, AT3G14870, AT3G14880, AT3G14890, AT3G14970, AT3G15010, AT3G15040, AT3G15090, AT3G15120, AT3G15250, AT3G15260, AT3G15300, AT3G15350, AT3G15357, AT3G15380, AT3G15420, AT3G15430, AT3G15470, AT3G15480, AT3G15518, AT3G15530, AT3G15534,
AT3G15578, AT3G15610, AT3G15650, AT3G15670, AT3G15690, AT3G15720, AT3G15740, AT3G15800, AT3G15810, AT3G15860, AT3G15935, AT3G15970, AT3G15980, AT3G16020, AT3G16060, AT3G16070, AT3G16180, AT3G16190, AT3G16220, AT3G16230, AT3G16270, AT3G16280, AT3G16330, AT3G16350, AT3G16510,
AT3G16530, AT3G16560, AT3G16565, AT3G16580, AT3G16650, AT3G16660, AT3G16800, AT3G16820, AT3G16851, AT3G16880, AT3G16940, AT3G17080, AT3G17100, AT3G17110, AT3G17120, AT3G17155, AT3G17190, AT3G17261, AT3G17265, AT3G17270, AT3G17290, AT3G17340, AT3G17350, AT3G17380, AT3G17400,
AT3G17490, AT3G17500, AT3G17520, AT3G17560, AT3G17570, AT3G17580, AT3G17740, AT3G17750, AT3G17800, AT3G17830, AT3G17845, AT3G17850, AT3G17920, AT3G17940, AT3G17950, AT3G18020, AT3G18050, AT3G18180, AT3G18230, AT3G18280, AT3G18430, AT3G18450, AT3G18470, AT3G18500, AT3G18535,
AT3G18560, AT3G18640, AT3G18670, AT3G18700, AT3G18773, AT3G18777, AT3G18779, AT3G18870, AT3G18930, AT3G18940, AT3G19030, AT3G19035, AT3G19055, AT3G19085, AT3G19100, AT3G19200, AT3G19230, AT3G19274, AT3G19300, AT3G19320, AT3G19330, AT3G19370, AT3G19390, AT3G19460, AT3G19470,
AT3G19500, AT3G19508, AT3G19530, AT3G19540, AT3G19550, AT3G19560, AT3G19663, AT3G19680, AT3G19800, AT3G19850, AT3G19890, AT3G19950, AT3G20015, AT3G20155, AT3G20200, AT3G20260, AT3G20270, AT3G20300, AT3G20380, AT3G20395, AT3G20450, AT3G20460, AT3G20541, AT3G20557, AT3G20610,
AT3G20640, AT3G20730, AT3G20760, AT3G20898, AT3G20930, AT3G21010, AT3G21040, AT3G21080, AT3G21100, AT3G21130, AT3G21140, AT3G21215, AT3G21320, AT3G21330, AT3G21338, AT3G21360, AT3G21390, AT3G21410, AT3G21460, AT3G21480, AT3G21481, AT3G21540, AT3G21570, AT3G21610, AT3G21620,
AT3G21650, AT3G21670, AT3G21680, AT3G21690, AT3G21710, AT3G21770, AT3G21810, AT3G21910, AT3G21920, AT3G21940, AT3G21950, AT3G22010, AT3G22022, AT3G22040, AT3G22050, AT3G22070, AT3G22072, AT3G22080, AT3G22100, AT3G22104, AT3G22136, AT3G22150, AT3G22160, AT3G22220, AT3G22240,
AT3G22260, AT3G22270, AT3G22275, AT3G22290, AT3G22340, AT3G22410, AT3G22415, AT3G22421, AT3G22440, AT3G22490, AT3G22520, AT3G22530, AT3G22540, AT3G22550, AT3G22580, AT3G22620, AT3G22723, AT3G22800, AT3G22810, AT3G22850, AT3G22870, AT3G22910, AT3G22961, AT3G22968, AT3G22970,
AT3G22980, AT3G23040, AT3G23060, AT3G23145, AT3G23160, AT3G23170, AT3G23172, AT3G23175, AT3G23190, AT3G23200, AT3G23245, AT3G23300, AT3G23360, AT3G23370, AT3G23390, AT3G23420, AT3G23470, AT3G23510, AT3G23530, AT3G23600, AT3G23605, AT3G23633, AT3G23690, AT3G23700, AT3G23760,
AT3G23860, AT3G23870, AT3G23930, AT3G23940, AT3G23960, AT3G23970, AT3G24110, AT3G24130, AT3G24150, AT3G24180, AT3G24210, AT3G24230, AT3G24240, AT3G24250, AT3G24360, AT3G24420, AT3G24450, AT3G24460, AT3G24465, AT3G24480, AT3G24490, AT3G24506, AT3G24508, AT3G24518, AT3G24535,
AT3G24542, AT3G24610, AT3G24615, AT3G24640, AT3G24670, AT3G24700, AT3G24740, AT3G24750, AT3G24760, AT3G24780, AT3G24790, AT3G24929, AT3G25030, AT3G25090, AT3G25130, AT3G25150, AT3G25182, AT3G25190, AT3G25200, AT3G25210, AT3G25233, AT3G25290, AT3G25400, AT3G25450, AT3G25470,
AT3G25480, AT3G25510, AT3G25573, AT3G25577, AT3G25580, AT3G25590, AT3G25597, AT3G25610, AT3G25630, AT3G25640, AT3G25660, AT3G25670, AT3G25700, AT3G25719, AT3G25720, AT3G25725, AT3G25727, AT3G25750, AT3G25790, AT3G25795, AT3G25840, AT3G25870, AT3G25910, AT3G25990, AT3G26000,
AT3G26020, AT3G26100, AT3G26140, AT3G26147, AT3G26235, AT3G26265, AT3G26380, AT3G26430, AT3G26440, AT3G26460, AT3G26470, AT3G26490, AT3G26510, AT3G26511, AT3G26539, AT3G26561, AT3G26590, AT3G26610, AT3G26700, AT3G26742, AT3G26747, AT3G26750, AT3G26760, AT3G26800, AT3G26820,
AT3G26860, AT3G26880, AT3G26890, AT3G26910, AT3G26935, AT3G26950, AT3G27025, AT3G27027, AT3G27040, AT3G27050, AT3G27150, AT3G27210, AT3G27220, AT3G27250, AT3G27290, AT3G27320, AT3G27325, AT3G27330, AT3G27350, AT3G27360, AT3G27390, AT3G27400, AT3G27410, AT3G27420, AT3G27540,
AT3G27570, AT3G27610, AT3G27700, AT3G27800, AT3G27809, AT3G27870, AT3G27883, AT3G27886, AT3G27950, AT3G27968, AT3G27980, AT3G28005, AT3G28010, AT3G28020, AT3G28040, AT3G28153, AT3G28155, AT3G28157, AT3G28200, AT3G28220, AT3G28243, AT3G28260, AT3G28280, AT3G28295, AT3G28310,
AT3G28315, AT3G28330, AT3G28350, AT3G28370, AT3G28412, AT3G28420, AT3G28430, AT3G28540, AT3G28550, AT3G28580, AT3G28600, AT3G28610, AT3G28611, AT3G28620, AT3G28650, AT3G28685, AT3G28690, AT3G28695, AT3G28700, AT3G28705, AT3G28710, AT3G28715, AT3G28770, AT3G28780, AT3G28800,
AT3G28810, AT3G28820, AT3G28830, AT3G28840, AT3G28850, AT3G28855, AT3G28870, AT3G28918, AT3G28923, AT3G28925, AT3G28940, AT3G28960, AT3G28980, AT3G28985, AT3G29034, AT3G29050, AT3G29077, AT3G29078, AT3G29080, AT3G29105, AT3G29110, AT3G29120, AT3G29130, AT3G29152, AT3G29170

Transcription factor: DOF2.4 (AT2G37590)
